Organism: Homo sapiens
Source: Harmonizome dataset NURSA Protein Complexes
Set type: protein complex
Association: protein-protein complex associations by identification of protein in complex recovered using IP-MS
Measurement: protein complex by immuno-precipitation followed by mass spectrometry

Genes (112):
ACTG1, ACTG2, ACTL6A, ADCK5, AHNAK, ALYREF, C1QBP, CCT3, CCZ1, CDC5L, CDC73, DBT, DCD, DDX17, DDX21, DDX5, DHX57, DHX9, DLAT, DLD, DLST, EEF1A2, EEF1D, EHD1, EIF4A2,
EPRS1, EXOSC10, EXOSC4, EXOSC6, FANCD2, FHL3, GLYR1, GTF3C1, GTF3C2, GTF3C3, GTF3C5, H1-6, HNRNPAB, HNRNPR, HNRNPU, HSP90AA1, HSP90AB1, HSPA1B, HSPA2, HSPA5, HSPA6, HSPA8, HSPB1, KARS1, LDHA,
LIMS2, LMNA, MAD1L1, MAP4K4, MATR3, MKI67, MYH11, MYH14, MYH9, NAT10, NES, NEXN, NOLC1, NOP2, NPM1, NUCLEOLIN, NUMA1, OGDH, PAF1, PDHX, PGAM5, PLOD3, POLDIP3, POLR1C, POLR1E,
RBBP7, RBM39, RBMX, RFC3, RPL13, RPL7, RPL7A, RPLP0, RPS2, RPS3, RPS3A, RPS4X, RPS4Y1, RPS8, SLTM, SMARCA5, SORBS3, TARDBP, TCOF1, THSD1, TLNRD1, TOP2A, TOP2B, TSC2, TUBA1C,
TUBA3E, TUBB, TUBB2A, TUBB4B, TUBB6, U2AF1, UBA52, WAC, WRNIP1, WTAP, YWHAQ, ZNF609

Gene list: BL5415 (DHX57)
